Transcription factor: ERG (ETS transcription factor ERG)
Species: Homo sapiens
Database: ChEA3 tissue library, prostate
Content: genes co-expressed with the factor in samples of this tissue

Co-expressed genes (300):
STEAP4, PDE3B, TPO, ARHGEF38, ZNF577, CTD-2224J9.8, AC074141.3, TXLNGY, SNRPGP13, CACNA1D, NFIB, PFN1P2, PM20D2, CSGALNACT1, NSUN7, FNIP2, ZNF765, CPNE4, DPY19L3, ZNF432, UTRN, ZNF875, TSHZ2, ZNF649, FARP1,
SYNJ2BP, ZNF350, RALGAPA2, TPM3P9, RP11-64K7.1, RAB3B, TDRD1, ATP8A2, PHF21B, TCIM, ADARB2, CRYBG1, GCC2, SH3RF1, PBOV1, ENOSF1, PSMG4, BEND4, ATG12P2, RBM47, CTD-2146O16.1, ZNF761, ZNF615, SORBS2, SLC25A27,
TMEM178B, RNF138, ARL17A, HLA-DMB, ZNF418, OR51E2, ZKSCAN1, PLA2G7, ZNF841, GCNT1, GK5, PLEKHH1, RGS17, CUX2, RP11-225N10.3, CA5B, SENP6, N4BP2, OR7E47P, ZNF814, ARID1B, MCF2L, ACSS1, AFF1, ZNF439,
MPDZ, ZNF587, KLK2, GRK3, SLC5A4, TTC3, CCSER1, TVP23C, ZNF587B, FRMD4A, SYT17, CPLANE1, OR51C1, SH3YL1, KCNH8, PPM1H, ZNF704, FMN1, WDR27, CTB-167G5.7, RPL7P16, TSC22D1, MAML3, RP11-1023L17.1, PDE4D,
RP11-124L9.2, WNK2, ZNF606, ATP7B, OGT, SPOCK1, HOMER2, DDX17, RP11-188C12.2, ABCA5, PRR34, SLC22A23, ZNF662, NDRG1, SLED1, CRACR2A, CHN2, KIF13B, LRIG1, BICD1, SMIM31, MRPS31P5, PDE9A, CBR4, CTD-2553L13.7,
TAB3, LRCH1, SHPRH, CC2D2A, N4BP2L2, ATP8A1, ARHGAP12, ZNF528, YES1P1, INO80D, RP11-124L9.1, ZNF233, TAOK3, NBPF9, KIF16B, RP11-474L11.5, PNISR, RAB3IP, ELMO2, NDUFB10P2, ITPR1, GUCY1A1, USF3, RP11-393I2.2, NOTCH2NLA,
SLC25A42, CATSPER2, GOLGB1, LRRC37A2, NKTR, ZBTB20, TNRC6B, NEK3, REPS2, RNF138P1, RANBP2, TRIM33, PCMTD1, AC109344.1, AC004980.7, RP11-274B21.1, CYP26C1, RALGAPB, AC092881.1, GNE, ZNF235, ZNF559-ZNF177, ARL17B, PPP1R9A, RIC3,
CD302, ADRB1, RP11-848G14.5, CHDH, RP11-1264N5.1, AP000347.2, UNC5C, CCT4P2, ZNF737, MEGF11, PHF12, ZNF614, RP11-576C2.1, ATXN1, CCDC125, KCNG3, CFAP44, RGPD5, CCDC40, RP11-437B10.1, ANKRD6, DNAJC10, NEK5, ZNF586, ZNF585A,
PRKAG2, ZNF507, ZNF33A, HIPK2, ANKRD36, BMPR1B, HERC2P9, EIF2AK2, GOLGA4, PCDHGA6, ZMYND8, RP11-280O24.3, SPDYA, ZNF224, STON1, HOOK3, RP11-75A9.3, PABPC1L2B, ZNF33B, XBP1, PDZRN3, RPL6P12, PSMD10P1, ZNF493, PTPN3,
SECISBP2, MBD5, BIVM, GOLM1, IL20RA, ALMS1, UBN2, CYP2A7, RGPD6, B3GAT1, LDLRAD4, ARFGEF3, NEDD4L, PLA2R1, ADGRV1, ABCC4, CECR7, HECTD4, RP11-226E21.4, ZNF613, ZNF880, TMEM178A, CTC-461H2.2, FBXL20, CACNB2,
KLK4, MACROD2, AFMID, L3MBTL1, GLYATL1P4, SPATA31G1, PCDHGB3, ALG13, SON, BLTP1, PARP11, ABI2, ZNF514, RSKR, CCDC149, DIP2A, RFFL, ZNF671, ACSM3, ARHGAP8, ZNF417, ACVR2B, SPDYE5, POU5F2, LRP2BP,
NPIPB4, AMPD3, RBM33, ZNF321P, LRRN3, MFSD1P1, CFLAR, GSAP, FGF13, PAPPA, PHC3, ESRRG, ICA1, MDM4, TBCK, GHR, ENTREP1, POM121L6P, FOXP1, SAMD5, ZNF506, C9orf152, FAM47E, SMOC2, HDAC4
